Abnormal coronary artery origin
Homo sapiens, Human Phenotype Ontology gene annotations

Isolated abnormalities of the coronary artery origins. This may be in associated with other structural heart malformations but not the patterns of complex structural heart malformations which result in abnormal course of the coronary arteries.

Identifier: HP:0011636
Parent terms: is a Abnormal coronary artery morphology
Child terms with annotated genes: Anomalous origin of coronary artery from the pulmonary artery (2); Single coronary artery origin (2)

Genes with this phenotype in their diseases (2):
- TBX5 (T-box transcription factor 5): Holt-Oram syndrome (OMIM:142900, 1/1)
- LZTR1 (leucine zipper like post translational regulator 1): Noonan syndrome 2 (OMIM:605275, 1/6)

Further genes annotated to more specific terms (4):
- PLXND1 (plexin D1)
- NADSYN1 (NAD synthetase 1)
- POLR1A (RNA polymerase I subunit A)
- CIROP (ciliated left-right organizer metallopeptidase)
